# GO0035068 micro ribonucleoprotein complex

Organism: Homo sapiens
Source: miEAA, miRWalk GO mature

microRNAs (70):
- hsa-miR-106b-5p
- hsa-miR-877-3p
- hsa-miR-615-3p
- hsa-let-7c-5p
- hsa-miR-671-5p
- hsa-miR-484
- hsa-miR-197-3p
- hsa-miR-25-3p
- hsa-miR-18a-3p
- hsa-miR-193b-3p
- hsa-miR-148b-3p
- hsa-miR-92a-3p
- hsa-miR-423-3p
- hsa-miR-107
- hsa-miR-30d-5p
- hsa-miR-149-5p
- hsa-miR-31-5p
- hsa-let-7g-5p
- hsa-miR-378a-3p
- hsa-miR-138-5p
- hsa-let-7a-5p
- hsa-miR-106a-5p
- hsa-miR-185-5p
- hsa-miR-330-3p
- hsa-miR-326
- hsa-miR-129-5p
- hsa-let-7d-5p
- hsa-miR-93-5p
- hsa-miR-320c
- hsa-miR-146b-5p
- hsa-miR-128-3p
- hsa-miR-30c-5p
- hsa-miR-320a-3p
- hsa-miR-93-3p
- hsa-miR-212-3p
- hsa-miR-628-3p
- hsa-miR-503-5p
- hsa-miR-324-5p
- hsa-miR-769-3p
- hsa-miR-186-5p
- hsa-miR-148a-3p
- hsa-miR-155-5p
- hsa-miR-130b-3p
- hsa-miR-194-5p
- hsa-let-7b-5p
- hsa-miR-17-5p
- hsa-miR-195-5p
- hsa-miR-421
- hsa-miR-20a-5p
- hsa-miR-16-5p
- hsa-miR-328-3p
- hsa-miR-215-5p
- hsa-miR-455-3p
- hsa-miR-34a-5p
- hsa-miR-23a-3p
- hsa-miR-652-3p
- hsa-miR-192-5p
- hsa-miR-376a-3p
- hsa-miR-744-5p
- hsa-miR-26a-5p
- hsa-miR-877-5p
- hsa-miR-19b-3p
- hsa-miR-30a-5p
- hsa-miR-361-5p
- hsa-miR-151a-5p
- hsa-miR-21-5p
- hsa-let-7e-5p
- hsa-miR-99a-5p
- hsa-miR-29a-3p
- hsa-miR-335-5p
